GO term: intestinal epithelial structure maintenance
Species: Bos taurus
Database: Gene Ontology annotations
Description: A tissue homeostatic process required for the maintenance of the structure of the intestinal epithelium.
Identifier: GO:0060729
Synonyms: epithelial structure maintenance of intestine; maintenance of intestinal epithelium
Parent terms: is a maintenance of gastrointestinal epithelium
Aspect: biological process
Evidence codes: IEA electronic annotation

Genes annotated directly: involved in, IEA (4):
- HSPB1 (heat shock protein family B (small) member 1)
- IL10RA (interleukin 10 receptor subunit alpha)
- IL17A (interleukin 17A)
- INAVA (innate immunity activator)
